Organism: Gallus gallus
Source: miEAA, miRBase Cluster precursor

microRNAs (2):
gga-mir-7471, gga-mir-1715

microRNA set: chr14 14307704 14339115
